vascular associated smooth muscle cell proliferation
Canis lupus familiaris, Gene Ontology annotations

The multiplication or reproduction of vascular smooth muscle cells, resulting in the expansion of a cell population. A vascular smooth muscle cell is a non-striated, elongated, spindle-shaped cell found lining the blood vessels.

Identifier: GO:1990874
Synonyms: vascular smooth muscle cell proliferation; VSMC proliferation
Parent terms: is a smooth muscle cell proliferation
Aspect: biological process
Evidence codes: IEA electronic annotation

Genes annotated directly (1):
- DDIT3 (DNA damage inducible transcript 3): involved in, IEA
